Organism: Canis lupus familiaris
Source: Gene Ontology annotations
Aspect: biological process
Evidence codes: IEA electronic annotation

Genes annotated directly (1):
- RAC2 (Rac family small GTPase 2): involved in, IEA

Further genes annotated to more specific terms (5):
PGF VEGFA VEGFB VEGFC VEGFD

GO term: regulation of mast cell chemotaxis
Any process that modulates the rate, frequency or extent of mast cell chemotaxis. Mast cell chemotaxis is the movement of a mast cell in response to an external stimulus.
Identifier: GO:0060753
Parent terms: is a regulation of leukocyte chemotaxis
Regulates: regulates mast cell chemotaxis
Child terms with annotated genes: positive regulation of mast cell chemotaxis (5)
